Phenotype: increased RNA level during cellular response to sulfur starvation
Species: Schizosaccharomyces pombe
Database: PomBase single-locus phenotype annotations
Description: A cell phenotype observed in the vegetative growth phase of the life cycle in which the amount of RNA measured in a cell during a cellular response to sulfur starvation is higher than normal. Total RNA or a specific RNA may be affected.
Identifier: FYPO:0007085
Synonyms: increased RNA level during cellular response to sulfur depletion; increased RNA level during cellular response to sulfur deprivation; increased RNA level during cellular response to sulfur starvation during vegetative growth; increased RNA level during cellular response to sulphur starvation; increased RNA level during sulfur starvation; increased transcript level during cellular response to sulfur starvation
Parent terms: is a increased RNA level during vegetative growth

Genes whose perturbation gives this phenotype (1):
- SPOM_SPCC417.09C (transcription factor): sdr1delta (deletion, quantitative PCR) PMID:39105351
